Organism: Homo sapiens
Source: MSigDB 2026.2.Hs, GO biological process

Members (15):
- NPHS2 (NPHS2 stomatin family member, podocin)
- WT1 (WT1 transcription factor)
- EGR1 (early growth response 1)
- CD34 (CD34 molecule)
- LGR4 (leucine rich repeat containing G protein-coupled receptor 4)
- RET (ret proto-oncogene)
- AQP1 (aquaporin 1 (Colton blood group))
- TCF21 (transcription factor 21)
- PAX2 (paired box 2)
- OSR1 (odd-skipped related transcription factor 1)
- PDGFB (platelet derived growth factor subunit B)
- AGTR2 (angiotensin II receptor type 2)
- PDGFRA (platelet derived growth factor receptor alpha)
- PDGFRB (platelet derived growth factor receptor beta)
- LHX1 (LIM homeobox 1)

Gene set: GOBP_METANEPHRIC_GLOMERULUS_DEVELOPMENT
metanephric glomerulus development
Exact source: GO:0072224
